Organism: Mus musculus (genes given as human orthologs)
Source: Harmonizome dataset MPO Gene-Phenotype Associations
Set type: phenotype
Association: gene-phenotype associations from phenotyping studies of knockout mice
Measurement: association by various assays depending on phenotype

Genes (61):
- FIGN (fidgetin, microtubule severing factor)
- LMX1A (LIM homeobox transcription factor 1 alpha)
- CDK5 (cyclin dependent kinase 5)
- RORA (RAR related orphan receptor A)
- ZIC1 (Zic family zinc finger 1)
- FKRP (fukutin related protein)
- CCND2 (cyclin D2)
- ARCN1 (archain 1 coat protein complex I subunit delta)
- KHDRBS1 (KH RNA binding domain containing, signal transduction associated 1)
- GAS1 (growth arrest specific 1)
- FOXP2 (forkhead box P2)
- MYH10 (myosin heavy chain 10)
- EN1 (engrailed homeobox 1)
- MSX2 (msh homeobox 2)
- NFIB (nuclear factor I B)
- LMNB2 (lamin B2)
- NEUROD4 (neuronal differentiation 4)
- TP53 (tumor protein p53)
- PLXNB2 (plexin B2)
- GABRB3 (gamma-aminobutyric acid type A receptor subunit beta3)
- PEX2 (peroxisomal biogenesis factor 2)
- GLI2 (GLI family zinc finger 2)
- CXCR4 (C-X-C motif chemokine receptor 4)
- TMEM176B (transmembrane protein 176B)
- SKOR2 (SKI family transcriptional corepressor 2)
- MAP1B (microtubule associated protein 1B)
- UNC5C (unc-5 netrin receptor C)
- POMK (protein O-mannose kinase)
- EN2 (engrailed homeobox 2)
- RELN (reelin)
- MID1 (midline 1)
- B4GALT2 (beta-1,4-galactosyltransferase 2)
- DSCAM (DS cell adhesion molecule)
- GLI3 (GLI family zinc finger 3)
- NFIA (nuclear factor I A)
- POU1F1 (POU class 1 homeobox 1)
- LRP8 (LDL receptor related protein 8)
- CTNNA2 (catenin alpha 2)
- ZIC4 (Zic family zinc finger 4)
- CEP290 (centrosomal protein 290)
- KCNJ6 (potassium inwardly rectifying channel subfamily J member 6)
- GRID2 (glutamate ionotropic receptor delta type subunit 2)
- VLDLR (very low density lipoprotein receptor)
- PLCB4 (phospholipase C beta 4)
- CIT (citron rho-interacting serine/threonine kinase)
- SEMA4C (semaphorin 4C)
- ATOH1 (atonal bHLH transcription factor 1)
- NDUFS4 (NADH:ubiquinone oxidoreductase subunit S4)
- OTX1 (orthodenticle homeobox 1)
- GNPAT (glyceronephosphate O-acyltransferase)
- DAB1 (DAB adaptor protein 1)
- ZBTB18 (zinc finger and BTB domain containing 18)
- AHI1 (Abelson helper integration site 1)
- POMGNT1 (protein O-linked mannose N-acetylglucosaminyltransferase 1 (beta 1,2-))
- MET (MET proto-oncogene, receptor tyrosine kinase)
- ZNF423 (zinc finger protein 423)
- PAX5 (paired box 5)
- NPAS3 (neuronal PAS domain protein 3)
- ABL1 (ABL proto-oncogene 1, non-receptor tyrosine kinase)
- CERS1 (ceramide synthase 1)
- DNER (delta/notch like EGF repeat containing)

Set: abnormal cerebellum lobule morphology
any structural anomaly of the ten gyri of the cerebellar cortex (Mammalian Phenotype Ontology, MP_0009964)
Link: http://www.informatics.jax.org/searches/Phat.cgi?id=MP:0009964
